Organism: Mus musculus
Source: MSigDB 2026.2.Mm, GO biological process

Members (8):
- Drd1 (dopamine receptor D1)
- Drd2 (dopamine receptor D2)
- Drd4 (dopamine receptor D4)
- Gna11 (guanine nucleotide binding protein, alpha 11)
- Gna14 (guanine nucleotide binding protein, alpha 14)
- Gna15 (guanine nucleotide binding protein, alpha 15)
- Gnaq (guanine nucleotide binding protein, alpha q polypeptide)
- Nherf1 (NHERF family PDZ scaffold protein 1)

Gene set: GOBP_PHOSPHOLIPASE_C_ACTIVATING_DOPAMINE_RECEPTOR_SIGNALING_PATHWAY
phospholipase C-activating dopamine receptor signaling pathway
Exact source: GO:0060158
